# PRRX2 (paired related homeobox 2)

Organism: Homo sapiens
Source: ChEA3 tissue library, breast
Content: genes co-expressed with the factor in samples of this tissue

Co-expressed genes (300):
ITM2C, HOXA10, COL26A1, MTNR1A, PDPN, POU3F3, MFAP2, CA8, ID4, RP11-11A9.1, SEMA3D, GLIS3, MDK, DAPK1, HMGA2, RP11-53M11.5, HS6ST1, ADGRL2, SOX17, TNNC1, PLBD1, PRSS35, SPRY2, ID3, MGAT3,
GUCA2B, RP13-644M16.5, ALDH1A1, TRPC6, CRB2, KIRREL1, ARSL, CDH17, GPX7, SPON2, LAMC1, MSX1, MOXD1, PLS3, FSTL1, DBIP2, GUCA2A, HOXA9, TRIM71, TPM2, MYH10, PCOLCE, SCARF2, SDF4, P3H3,
ZFTA, GPC3, CLEC11A, COL6A2, TMEM47, TWIST1, OLFM2, PLOD1, GPC4, RPSAP70, SMO, SERPINH1, PURG, PEG10, RP11-501C14.7, ABL1, RP11-807H22.5, PAX2, RCN3, EYA4, ITM2B, NUAK1, HOXA10-HOXA9, COL5A2, KISS1R,
ZNF853, SPON1, COL6A1, TMEFF1, FKBP10, SPRY1, EFEMP2, RCC2P6, TPM1, THY1, CIB2, GNAI1, FGF18, FZD5, TFPI2, MAL, EMILIN1, PAX8, GLI2, POGLUT2, MYL9, CALCRL, CTSL, CERS1, AC007326.9,
PITPNM1, VGLL4, LEFTY1, PNMA8A, INAFM1, RFX8, NXN, NLGN2, TNFRSF11B, FERMT2, FGF2, RND3, SALL1, COL4A2, FIGNL2, PLXND1, SMIM10, FOXC1, TPBGL, WLS, AC009336.19, VLDLR, RBMS1, SDC2, MAGED4B,
PKMP3, TXNDC12, HOXB4, CYS1, PREX2, HNRNPA0, SELENON, TWSG1, AP1S2, MMP2, LGR4, DPP4, ZNF358, GPX8, FGF7, ALPL, RAB34, HOXD8, P3H1, NUCB1, WDR82, MFHAS1, CDCA7, NRTN, SELENOM,
FBLN2, OLFML1, EFNA2, COL4A1, XXBAC-BPG32J3.22, TIMP2, RAB3IL1, KLF14, SLC2A13P1, SSBP4, DIRAS1, ARHGAP24, DZIP1, ASRGL1, MXRA5Y, RCOR2, FTH1, TMEM178A, CFAP95, NPR2, OLFML2B, BGN, HAPLN3, ZAR1, CALD1,
BTBD3, ARSB, RIPK2, FBN1, TKT, PSAT1, FABP3, CYGB, RP11-611L7.2, CD99, CTXN1, VCAN, C1QTNF5, IGFBP7, COL18A1, SPP1, RFLNB, PDGFRA, RPS24P17, DAB1, STX18, ANXA11, FOXE1, RAI14, ISYNA1,
TIMP1, CD320, HNF1B, VKORC1, ADAMTS2, MARCKSL1, KLHL14, CDC42EP5, CNRIP1, NR2F2, LRRC41, ARHGEF25, CLIP3, ETV5, CYTL1, TBX15, FTL, CABCOCO1, HDAC9, P4HA3, GAS1, PLEKHM2, CAPZB, CENPV, NID1,
ZIC2, EVA1B, TWIST2, MMP14, PLD3, HOXB6, PLEKHA4, CD248, ZBED1, SH3GL1, ARHGAP23, ZNF423, PDGFRB, COL1A2, RP13-644M16.1, WNT5A, RECK, GREM1, TCEAL7, SAT2, LDHB, CCAR2, NT5DC2, MCRIP1, PTBP1,
TAGLN, BCL9, MXRA8, TMEM200B, MEX3D, PRRX1, FOXL2, COL15A1, HEXB, IL1R1, CEBPB, PRAF2, TOX, CLIC5, COL1A1, LOXL2, C1R, HNRNPA1, SH3PXD2B, LAMA4, NFATC4, SEPTIN2, CKAP4, SMAD6, CAMK2D,
C11orf96, SLC12A3, SKI, CGNL1, TTYH3, TENT5A, TBX18, DDR2, LIX1, RHEX, MAPK7, KIF7, PRXL2B, CRLF1, LAMB1, COTL1, RPL3, PDLIM7, HOXD9, DPYSL2, DACT1, DDAH2, MEDAG, COL5A1, HOXB8
